# medulloblastoma non-WNT/non-SHH group 3

Organism: Homo sapiens
Source: Rat Genome Database disease ontology annotations
Evidence codes: IAGP association of genotype and phenotype

A medulloblastoma non-WNT/non-SHH that is characterized as a molecular subtype by absent TP53 mutations and MYC amplifications that may be present.

Genes annotated directly (13):
- KMT2C (lysine methyltransferase 2C): IAGP from ClinVar PMID:21163964
- DDX3X (DEAD-box helicase 3 X-linked): IAGP from ClinVar PMID:22722829
- KMT2D (lysine methyltransferase 2D): IAGP from ClinVar PMID:21163964; IAGP from ClinVar PMID:27993330
- SMARCE1 (SWI/SNF related BAF chromatin remodeling complex subunit E1): IAGP from ClinVar PMID:25741868; IAGP from ClinVar PMID:26760213
- KBTBD4 (kelch repeat and BTB domain containing 4): IAGP from ClinVar PMID:27993330
- MYC (MYC proto-oncogene, bHLH transcription factor): IAGP from ClinVar PMID:21163964
- KDM6A (lysine demethylase 6A): IAGP from ClinVar PMID:22722829
- NRAS (NRAS proto-oncogene, GTPase): IAGP from ClinVar PMID:16434186
- SMARCA4 (SWI/SNF related BAF chromatin remodeling complex subunit ATPase 4): IAGP from ClinVar PMID:21163964
- CTDNEP1 (CTD nuclear envelope phosphatase 1): IAGP from ClinVar PMID:22820256; IAGP from ClinVar PMID:22832583
- GPS2 (G protein pathway suppressor 2): IAGP from ClinVar PMID:22820256; IAGP from ClinVar PMID:27993330
- FBXW7 (F-box and WD repeat domain containing 7): IAGP from ClinVar PMID:24436047
- ARID1A (AT-rich interaction domain 1A): IAGP from ClinVar PMID:21163964

Identifier: DOID:0080707
Parent terms: is a medulloblastoma non-WNT/non-SHH
